Structure: 1-cell stage embryo
Species: Mus musculus
Database: Alliance of Genome Resources curated wild-type expression
Identifier: EMAPA:16033
Parent terms: is a early embryo; part of 1-cell stage conceptus
Aspect: anatomical structure

Genes expressed here (390):
- AA536875: (TS01, RT-PCR) PMID:31777931
- Fos: (TS01, immunohistochemistry) PMID:21248291
- Cnih1: (TS01, northern) PMID:10022955
- Emb: (TS01, RT-PCR) PMID:16880268
- Ttll11: (TS01, RT-PCR) PMID:29593216
- Gnai2 (G protein subunit alpha i2): (TS01, immunohistochemistry) PMID:26062014
- Tut7: (TS01, RT-PCR) PMID:31777931
- Tet3: (TS01, immunohistochemistry) PMID:29158485
- Etf1: (TS01, RT-PCR) PMID:36563685
- Timp1: (TS01, RT-PCR) PMID:1380797
- Gzmg: (TS01, RNA in situ) PMID:20704734
- Bax: (TS01, immunohistochemistry) PMID:10377054
- Slc6a4: (TS01, RT-PCR) PMID:15858217
- Aqp9: (TS01, immunohistochemistry) PMID:12679107
- Smarca5: (TS01, immunohistochemistry) PMID:16880268
- Hdac1: (TS01, RT-PCR) PMID:18501342; (TS01, western) PMID:18501342; 2 more
- Foxg1: (TS01, immunohistochemistry) PMID:37536505
- Lrp5: (TS01, immunohistochemistry) PMID:18351675
- Nlrp5: (TS01, immunohistochemistry) PMID:18057100
- Eif1a: (TS01, immunohistochemistry) PMID:34405343; (TS01, RT-PCR) PMID:36178098
- Tex19.1: (TS01, RT-PCR) PMID:18096721
- Hoxa3: (TS01, RT-PCR) PMID:21567651
- Tet1: (TS01, immunohistochemistry) PMID:20639862
- H1f8 (H1.8 linker histone): (TS01, immunohistochemistry) PMID:11171391
- Tcea3: (TS01, immunohistochemistry) PMID:23169579
- Ca9 (carbonic anhydrase 9): (TS01, RT-PCR) PMID:31777931
- Trim28: (TS01, immunohistochemistry) PMID:16880268
- Tgfbr2: (TS01, immunohistochemistry) PMID:11675471; (TS01, immunohistochemistry) PMID:9921650
- Rpl39: (TS01, RT-PCR) PMID:31000741
- Wnt1: (TS01, immunohistochemistry) PMID:18351675
- Mbd3: (TS01, immunohistochemistry) PMID:17708683
- Hspb1: (TS01, immunohistochemistry) PMID:11774370
- Tacc3: (TS01, RT-PCR) PMID:15237213
- Agbl4: (TS01, RT-PCR) PMID:29593216
- Rbbp4: (TS01, immunohistochemistry) PMID:32285100; (TS01, immunohistochemistry) PMID:25788661
- Iws1: (TS01, RNA in situ) PMID:30846735; (TS01, immunohistochemistry) PMID:30846735
- Stx2: (TS01, RNA in situ) PMID:15685636
- Mxra7: (TS01, RT-PCR) PMID:25896510
- Mat2a: (TS01, immunohistochemistry) PMID:30265288
- Tead4: (TS01, RT-PCR) PMID:31777931
- Rnf2: (TS01, immunohistochemistry) PMID:35640597
- Chdh (choline dehydrogenase): (TS01, RT-PCR) PMID:28663368
- Lmnb1: (TS01, immunohistochemistry) PMID:12714744
- Obox5 (oocyte specific homeobox 5): (TS01, immunohistochemistry) PMID:37459895
- Obox1 (oocyte specific homeobox 1): (TS01, immunohistochemistry) PMID:37459895
- Setdb1: (TS01, immunohistochemistry) PMID:22504302
- Wnt3: (TS01, immunohistochemistry) PMID:18351675
- Supt5: (TS01, immunohistochemistry) PMID:36577375
- Yap1: (TS01, RT-PCR) PMID:31777931
- Rps20: (TS01, RT-PCR) PMID:31000741
- Aire: (TS01, immunohistochemistry) PMID:22540148
- Tnks: (TS01, western) PMID:32442396; (TS01, RT-PCR) PMID:32442396
- Stat3: (TS01, immunohistochemistry) PMID:9464852
- Alkbh8 (alkB homolog 8, tRNA methyltransferase): (TS01, RT-PCR) PMID:39280612
- Nelfb: (TS01, immunohistochemistry) PMID:36577375
- Slc2a9: (TS01, immunohistochemistry) PMID:14657010
- Supv3l1: (TS01, knock-in reporter) PMID:19937380
- Ccnt1: (TS01, immunohistochemistry) PMID:21639898
- Nlrp4f: (TS01, immunohistochemistry) PMID:31575650
- Dnmt3a: (TS01, immunohistochemistry) PMID:15634679; (TS01, immunohistochemistry) PMID:29027601
- Ccnb2: (TS01, RNA in situ) PMID:8375336
- Ube2i: (TS01, immunohistochemistry) PMID:15237213
- Rtcb: (TS01, RT-PCR) PMID:36178098
- Yaf2: (TS01, immunohistochemistry) PMID:27081692
- Tlr2: (TS01, immunohistochemistry) PMID:21385270
- Hdac3: (TS01, immunohistochemistry) PMID:18501342; (TS01, western) PMID:18501342; 1 more
- Zscan4b (zinc finger and SCAN domain containing 4B): (TS01, RT-PCR) PMID:36178098
- H2ax: (TS01, immunohistochemistry) PMID:26428007; (TS01, immunohistochemistry) PMID:28818995; 1 more
- Nr6a1: (TS01, immunohistochemistry) PMID:12493724
- Nelfe: (TS01, immunohistochemistry) PMID:36577375
- Rps21: (TS01, RT-PCR) PMID:31000741
- Tjp2: (TS01, immunohistochemistry) PMID:21601268; (TS01, immunohistochemistry) PMID:18817772
- Ttll7 (tubulin tyrosine ligase-like family, member 7): (TS01, RT-PCR) PMID:29593216
- Mark2: (TS01, immunohistochemistry) PMID:16123238
- Map3k3: (TS01, immunohistochemistry) PMID:17214902
- Foxo1: (TS01, immunohistochemistry) PMID:25929834
- Srsf2: (TS01, immunohistochemistry) PMID:25896510; (TS01, immunohistochemistry) PMID:14654002
- Dot1l: (TS01, immunohistochemistry) PMID:35143761
- Fn1: (TS01, immunohistochemistry) PMID:23021200
- Sox2: (TS01, immunohistochemistry) PMID:12514105; (TS01, immunohistochemistry) PMID:21543769
- Wdr82: (TS01, immunohistochemistry) PMID:21123813
- Gsk3b (glycogen synthase kinase 3 beta): (TS01, immunohistochemistry) PMID:16941690
- Lamtor1: (TS01, immunohistochemistry) PMID:29510224
- Ptk2b: (TS01, immunohistochemistry) PMID:27086609; (TS01, RT-PCR) PMID:27086609
- Zar1: (TS01, immunohistochemistry) PMID:12539046
- Ctcf (CCCTC-binding factor): (TS01, immunohistochemistry) PMID:40804526
- Igf2bp2: (TS01, immunohistochemistry) PMID:31406667
- Htr1d: (TS01, immunohistochemistry) PMID:39684667; (TS01, RNA in situ) PMID:15521710
- Ttll6: (TS01, RT-PCR) PMID:29593216
- Ddb1: (TS01, western) PMID:30111536
- Cpsf6: (TS01, RT-PCR) PMID:36563685; (TS01, immunohistochemistry) PMID:36563685
- Slc9a3 (solute carrier family 9 (sodium/hydrogen exchanger), member 3): (TS01, immunohistochemistry) PMID:9590530
- Hdac2: (TS01, immunohistochemistry) PMID:18501342; (TS01, RT-PCR) PMID:18501342; 1 more
- Bap1: (TS01, western) PMID:41851118
- Tap1: (TS01, immunohistochemistry) PMID:9764360
- Lamp1: (TS01, western) PMID:29158485; (TS01, immunohistochemistry) PMID:9639094; 1 more
- Mat2b: (TS01, immunohistochemistry) PMID:30265288
- Ttll13: (TS01, RT-PCR) PMID:29593216
- Wnt7a: (TS01, immunohistochemistry) PMID:18351675
- Cfl1: (TS01, immunohistochemistry) PMID:19751773
- Pou5f1: (TS01, RT-PCR) PMID:18096721; (TS01, RNA in situ) PMID:16872451; 3 more
- L3mbtl2: (TS01, immunohistochemistry) PMID:27081692
- Nipbl: (TS01, immunohistochemistry) PMID:40804526
- Slc16a7: (TS01, immunohistochemistry) PMID:18385447
- Padi4: (TS01, immunohistochemistry) PMID:27929094
- Wnt11 (WNT family member 11): (TS01, immunohistochemistry) PMID:18351675
- Hmgb1: (TS01, immunohistochemistry) PMID:17290427; (TS01, immunohistochemistry) PMID:9767109
- Rpl26: (TS01, RT-PCR) PMID:31000741
- Rab11a (RAB11A, member RAS oncogene family): (TS01, immunohistochemistry) PMID:29158485
- Trp53: (TS01, immunohistochemistry) PMID:34267371
- Srd5a3: (TS01, RT-PCR) PMID:31777931
- Cat: (TS01, immunohistochemistry) PMID:18385447
- Npm2: (TS01, immunohistochemistry) PMID:12714744
- Dapl1: (TS01, RT-PCR) PMID:25896510
- Slc18a2: (TS01, immunohistochemistry) PMID:39684667
- Cdk9: (TS01, immunohistochemistry) PMID:21639898
- Cpsf7: (TS01, immunohistochemistry) PMID:36563685; (TS01, RT-PCR) PMID:36563685
- Ddx1: (TS01, immunohistochemistry) PMID:35778392
- Bcl2: (TS01, immunohistochemistry) PMID:21248291; (TS01, immunohistochemistry) PMID:10377054
- Pold2: (TS01, immunohistochemistry) PMID:36528861
- Myh10: (TS01, RT-PCR) PMID:33871354; (TS01, immunohistochemistry) PMID:21215633
- Ralgds: (TS01, immunohistochemistry) PMID:16580637; (TS01, RT-PCR) PMID:16580637
- Lamp2: (TS01, western) PMID:29158485
- Slc10a1: (TS01, RT-PCR) PMID:25896510
- Lnx2: (TS01, RT-PCR) PMID:36674899
- Igfbp2: (TS01, RT-PCR) PMID:9093203
- Cdc25a: (TS01, RT-PCR) PMID:36563685
- Htr2b: (TS01, immunohistochemistry) PMID:39684667
- Lepr: (TS01, immunohistochemistry) PMID:9464852
- Sertad1: (TS01, RT-PCR) PMID:31000741
- Hoxb9: (TS01, RT-PCR) PMID:21567651
- Tut4: (TS01, RT-PCR) PMID:31777931
- Qa2: (TS01, immunohistochemistry) PMID:9764360
- Prmt5: (TS01, immunohistochemistry) PMID:21159818
- Rptor: (TS01, immunohistochemistry) PMID:19877273
- Ctnnb1: (TS01, immunohistochemistry) PMID:32442396
- Akt1 (Akt serine/threonine kinase 1): (TS01, immunohistochemistry) PMID:31190160
- Toe1: (TS01, immunohistochemistry) PMID:36257135
- Tacc2: (TS01, RT-PCR) PMID:15237213
- Vcp: (TS01, immunohistochemistry) PMID:30476006
- Agbl2: (TS01, RT-PCR) PMID:29593216
- Yy1: (TS01, immunohistochemistry) PMID:10490658
- Zic2: (TS01, immunohistochemistry) PMID:18755297
- Elavl2: (TS01, RT-PCR) PMID:15237213; (TS01, immunohistochemistry) PMID:15237213
- Camkk2: (TS01, RT-PCR) PMID:19776387
- Siah1a: (TS01, immunohistochemistry) PMID:22132158
- Cstf1: (TS01, RT-PCR) PMID:36563685
- Erv4: (TS01, RT-PCR) PMID:36178098
- Cbx1: (TS01, immunohistochemistry) PMID:22622086
- Cnot7: (TS01, RT-PCR) PMID:31777931
- Htr7: (TS01, immunohistochemistry) PMID:39684667
- Dnm2: (TS01, immunohistochemistry) PMID:29158485
- Myh9: (TS01, RT-PCR) PMID:33871354; (TS01, immunohistochemistry) PMID:33871354
- Pan2: (TS01, RT-PCR) PMID:31777931
- Zfp830: (TS01, immunohistochemistry) PMID:15988037
- Ppm1b: (TS01, immunohistochemistry) PMID:17499977
- Cebpd: (TS01, immunohistochemistry) PMID:18351675
- Zcchc8: (TS01, immunohistochemistry) PMID:31747613
- Cgn: (TS01, immunohistochemistry) PMID:8325238
- Nop2: (TS01, immunohistochemistry) PMID:26632338
- Agbl5: (TS01, RT-PCR) PMID:29593216
- Abcb1b: (TS01, immunohistochemistry) PMID:7903262
- Dvl2: (TS01, immunohistochemistry) PMID:18351675; (TS01, RT-PCR) PMID:17005174
- Mta3: (TS01, immunohistochemistry) PMID:20720167
- Patj: (TS01, immunohistochemistry) PMID:29155075
- Wapl: (TS01, immunohistochemistry) PMID:40804526
- B2m: (TS01, RT-PCR) PMID:1380797
- Camk2a: (TS01, immunohistochemistry) PMID:18351675
- Cd81: (TS01, RT-PCR) PMID:1380797
- Ddx3x: (TS01, immunohistochemistry) PMID:25050112
- Ttll1: (TS01, RT-PCR) PMID:29593216
- Pals1: (TS01, immunohistochemistry) PMID:29155075
- Mta2: (TS01, immunohistochemistry) PMID:20720167
- Wnt5a: (TS01, immunohistochemistry) PMID:18351675
- Pabpc1: (TS01, immunohistochemistry) PMID:30302808
- Dkk3: (TS01, immunohistochemistry) PMID:18351675
- Zscan4c: (TS01, RT-PCR) PMID:31777931; (TS01, RT-PCR) PMID:36178098
- Trim24: (TS01, immunohistochemistry) PMID:16880268; (TS01, RT-PCR) PMID:16880268
- Htr1b: (TS01, immunohistochemistry) PMID:39684667
- H2az1: (TS01, RT-PCR) PMID:28663368
- Mta1: (TS01, immunohistochemistry) PMID:20720167
- H2bc1: (TS01, immunohistochemistry) PMID:24506885; (TS01, RT-PCR) PMID:24506885
- Setd2 (SET domain containing 2): (TS01, immunohistochemistry) PMID:30846735
- Ep300: (TS01, immunohistochemistry) PMID:18351675; (TS01, immunohistochemistry) PMID:39080296
- Sebox: (TS01, RNA in situ) PMID:10922053
- Gsk3a: (TS01, immunohistochemistry) PMID:16941690
- Aqp3: (TS01, immunohistochemistry) PMID:12679107
- Cdc25b: (TS01, RNA in situ) PMID:7635051
- Tlr4: (TS01, immunohistochemistry) PMID:21385270
- Tnks2: (TS01, RT-PCR) PMID:32442396
- Chd1: (TS01, immunohistochemistry) PMID:25480920; (TS01, immunohistochemistry) PMID:26092847
- Smyd3: (TS01, immunohistochemistry) PMID:25918436
- Mpp4: (TS01, RT-PCR) PMID:25896510
- Grn: (TS01, immunohistochemistry) PMID:10625564
- Usp16: (TS01, RT-PCR) PMID:35640597; (TS01, western) PMID:35640597; 1 more
- Spatc1: (TS01, immunohistochemistry) PMID:20542897
- Ccna2: (TS01, western) PMID:10864467
- Smg1: (TS01, RT-PCR) PMID:36563685
- Map2k4: (TS01, immunohistochemistry) PMID:17214902
- Nfatc1: (TS01, immunohistochemistry) PMID:18351675
- Smn1: (TS01, immunohistochemistry) PMID:35848514
- Tgfb3: (TS01, immunohistochemistry) PMID:1577201
- Oprm1: (TS01, immunohistochemistry) PMID:24855103
- Igfbp4: (TS01, RT-PCR) PMID:9093203
- Obox7: (TS01, RT-PCR) PMID:31777931
- Lin28a: (TS01, immunohistochemistry) PMID:22540148; (TS01, immunohistochemistry) PMID:23172912
- Rad21: (TS01, immunohistochemistry) PMID:40804526
- Smarca4: (TS01, immunohistochemistry) PMID:24670652; (TS01, immunohistochemistry) PMID:16880268
- Ttll5: (TS01, RT-PCR) PMID:29593216
- Cdk16: (TS01, RT-PCR) PMID:35640597
- Khdc1b: (TS01, immunohistochemistry) PMID:20668163
- Coil: (TS01, immunohistochemistry) PMID:11424213
- Art3: (TS01, RT-PCR) PMID:25896510
- Gm11545 (predicted gene 11545): (TS01, immunohistochemistry) PMID:31322925
- Agbl3: (TS01, RT-PCR) PMID:29593216
- Dicer1: (TS01, RT-PCR) PMID:24209619
- Dnmt1: (TS01, immunohistochemistry) PMID:18221528; (TS01, immunohistochemistry) PMID:29027601; 1 more
- Pcnt: (TS01, immunohistochemistry) PMID:22851319
- Map2k6: (TS01, immunohistochemistry) PMID:17214902
- Wnt7b: (TS01, immunohistochemistry) PMID:18351675
- Cyp51: (TS01, immunohistochemistry) PMID:19007561
- Camk4: (TS01, RT-PCR) PMID:19776387
- Slc6a19 (solute carrier family 6 (neurotransmitter transporter), member 19): (TS01, immunohistochemistry) PMID:36611813
- Ezh2: (TS01, RT-PCR) PMID:11390661
- Atrx: (TS01, immunohistochemistry) PMID:14654002; (TS01, immunohistochemistry) PMID:27863708; 1 more
- Plk1: (TS01, immunohistochemistry) PMID:28851945
- Bsg: (TS01, immunohistochemistry) PMID:18385447
- Shc1: (TS01, immunohistochemistry) PMID:27385725
- Lsm14b: (TS01, western) PMID:37889087; (TS01, RT-PCR) PMID:37889087
- Foxo4: (TS01, immunohistochemistry) PMID:25929834
- Btg4: (TS01, RT-PCR) PMID:15237213; (TS01, RT-PCR) PMID:31777931
- Hsf1 (heat shock factor 1): (TS01, immunohistochemistry) PMID:24670652
- Eif5a: (TS01, RT-PCR) PMID:16880268
- Nanos1: (TS01, RNA in situ) PMID:12834871
- Dppa5a: (TS01, RNA in situ) PMID:16872451; (TS01, immunohistochemistry) PMID:16166252; 1 more
- Klf5: (TS01, RT-PCR) PMID:25896510
- Nolc1 (nucleolar and coiled-body phosphoprotein 1): (TS01, immunohistochemistry) PMID:11424213
- Sirt1: (TS01, immunohistochemistry) PMID:29021282
- Hsbp1: (TS01, knock-in reporter) PMID:24380799
- Hspa9: (TS01, immunohistochemistry) PMID:7577442
- Sumo1: (TS01, immunohistochemistry) PMID:34875212
- Crebzf: (TS01, immunohistochemistry) PMID:24325733; (TS01, RT-PCR) PMID:24325733
- Sqstm1: (TS01, immunohistochemistry) PMID:29158485
- Lef1 (lymphoid enhancer binding factor 1): (TS01, immunohistochemistry) PMID:18351675
- Fzd4: (TS01, immunohistochemistry) PMID:18351675
- Kansl3: (TS01, RT-PCR) PMID:38769918
- Cdh1: (TS01, immunohistochemistry) PMID:31322925; (TS01, immunohistochemistry) PMID:15977177; 1 more
- Thap11: (TS01, immunohistochemistry) PMID:18585351
- Gpsm2: (TS01, immunohistochemistry) PMID:26062014
- Rbbp7: (TS01, immunohistochemistry) PMID:24317350
- Eras: (TS01, RT-PCR) PMID:26269429
- Snai1: (TS01, immunohistochemistry) PMID:20046880; (TS01, immunohistochemistry) PMID:25092544
- Rela: (TS01, immunohistochemistry) PMID:10330116; (TS01, western) PMID:10330116
- Khdrbs1: (TS01, immunohistochemistry) PMID:18321792
- Ppp1r8: (TS01, RT-PCR) PMID:31000741
- Nelfa: (TS01, immunohistochemistry) PMID:31932739; (TS01, immunohistochemistry) PMID:36577375
- Mtor: (TS01, immunohistochemistry) PMID:34013332
- Eif4e (eukaryotic translation initiation factor 4E): (TS01, immunohistochemistry) PMID:34013332; (TS01, western) PMID:34013332
- Vegfa: (TS01, RT-PCR) PMID:16880268
- Crabp2: (TS01, immunohistochemistry) PMID:34045724
- Wnt10b: (TS01, immunohistochemistry) PMID:18351675
- Ace2: (TS01, immunohistochemistry) PMID:36611813
- Foxh1: (TS01, immunohistochemistry) PMID:27432806
- Dnmt3l: (TS01, immunohistochemistry) PMID:23293288
- Obox2: (TS01, immunohistochemistry) PMID:37459895
- Snd1: (TS01, immunohistochemistry) PMID:23571754
- Hoxd1: (TS01, RT-PCR) PMID:21567651
- Cav1: (TS01, immunohistochemistry) PMID:29158485
- Ran: (TS01, immunohistochemistry) PMID:22504302
- H2ac1: (TS01, RT-PCR) PMID:24506885; (TS01, immunohistochemistry) PMID:24506885
- Lep (leptin): (TS01, immunohistochemistry) PMID:9464852
- Rps6kb1: (TS01, immunohistochemistry) PMID:19877273
- Emg1: (TS01, knock-in reporter) PMID:20858271
- Cdca8: (TS01, RT-PCR) PMID:18311593
- Pcsk1n (proprotein convertase subtilisin/kexin type 1 inhibitor): (TS01, immunohistochemistry) PMID:16163737
- St14: (TS01, immunohistochemistry) PMID:15848395
- Crebrf: (TS01, immunohistochemistry) PMID:23400243
- Ccnb1: (TS01, RNA in situ) PMID:8375336
- Fzd1: (TS01, immunohistochemistry) PMID:18351675
- Agtpbp1: (TS01, RT-PCR) PMID:29593216
- Ing1: (TS01, RT-PCR) PMID:15237213
- Wee2: (TS01, RT-PCR) PMID:21454751
- Exoc5: (TS01, immunohistochemistry) PMID:29158485
- Faf1: (TS01, immunohistochemistry) PMID:11731229; (TS01, immunohistochemistry) PMID:18303090
- Npm1: (TS01, immunohistochemistry) PMID:23172912; (TS01, immunohistochemistry) PMID:30111536; 2 more
- Igfbp3: (TS01, RT-PCR) PMID:9093203
- Ric8a: (TS01, immunohistochemistry) PMID:26062014
- Nanos2: (TS01, RNA in situ) PMID:16806845
- Ezh1: (TS01, RT-PCR) PMID:11390661
- Lrp6: (TS01, immunohistochemistry) PMID:18351675
- Tinagl1: (TS01, immunohistochemistry) PMID:23021200
- Brd4: (TS01, immunohistochemistry) PMID:25146928
- Pacsin3: (TS01, RT-PCR) PMID:16880268
- Rab7: (TS01, immunohistochemistry) PMID:29158485
- Padi1: (TS01, immunohistochemistry) PMID:27929094
- Pkmyt1: (TS01, RT-PCR) PMID:21454751
- Hoxc9: (TS01, RT-PCR) PMID:21567651
- Gnai1: (TS01, immunohistochemistry) PMID:26062014
- Smg6: (TS01, RT-PCR) PMID:36563685
- Dctn2 (dynactin 2): (TS01, immunohistochemistry) PMID:16123238
- Mbtd1: (TS01, RT-PCR) PMID:15237213
- Obox6: (TS01, immunohistochemistry) PMID:37459895
- Cttn: (TS01, immunohistochemistry) PMID:20004659
- Cpeb1: (TS01, RT-PCR) PMID:15237213
- Khdc3: (TS01, immunohistochemistry) PMID:18057100
- Sin3a: (TS01, western) PMID:26353893; (TS01, RT-PCR) PMID:26353893; 1 more
- Elavl1: (TS01, immunohistochemistry) PMID:15237213; (TS01, RT-PCR) PMID:15237213
- Supt6: (TS01, RNA in situ) PMID:30846735; (TS01, immunohistochemistry) PMID:30846735
- Oog1: (TS01, immunohistochemistry) PMID:12890732; (TS01, RT-PCR) PMID:16580637
- Med13l: (TS01, immunohistochemistry) PMID:29325037
- Hmcn1: (TS01, immunohistochemistry) PMID:21215633
- Dux: (TS01, RT-PCR) PMID:31777931
- Tgfb1: (TS01, immunohistochemistry) PMID:1577201
- Snai2: (TS01, immunohistochemistry) PMID:20046880; (TS01, immunohistochemistry) PMID:25092544
- Oprd1: (TS01, immunohistochemistry) PMID:24855103
- Dppa3: (TS01, immunohistochemistry) PMID:29158485; (TS01, immunohistochemistry) PMID:11900980; 2 more
- Oprk1: (TS01, immunohistochemistry) PMID:24855103
- Khdc1a: (TS01, immunohistochemistry) PMID:20668163
- Dvl3 (dishevelled segment polarity protein 3): (TS01, RT-PCR) PMID:17005174
- Numa1: (TS01, immunohistochemistry) PMID:26062014
- Ubtf: (TS01, RT-PCR) PMID:31000741
- Tbp: (TS01, immunohistochemistry) PMID:17641088
- Igfbp1: (TS01, RT-PCR) PMID:9093203
- Pml: (TS01, immunohistochemistry) PMID:22504302
- Hmcn2: (TS01, immunohistochemistry) PMID:21215633
- Ell3 (elongation factor RNA polymerase II-like 3): (TS01, immunohistochemistry) PMID:37591949
- Exoc7: (TS01, immunohistochemistry) PMID:29158485
- Daxx: (TS01, immunohistochemistry) PMID:31029404
- Npl: (TS01, RT-PCR) PMID:36178098; (TS01, RT-PCR) PMID:31777931
- Ncam1: (TS01, immunohistochemistry) PMID:8005097
- Cltc: (TS01, immunohistochemistry) PMID:29158485
- Mastl: (TS01, western) PMID:25246615
- Padi3: (TS01, immunohistochemistry) PMID:27929094
- Dppa4: (TS01, RT-PCR) PMID:31000741
- Nid2: (TS01, RT-PCR) PMID:25896510
- Bmi1: (TS01, immunohistochemistry) PMID:24670652
- Cbx5 (chromobox 5): (TS01, RT-PCR) PMID:22622086
- Bmp2: (TS01, immunohistochemistry) PMID:33614644
- Sord: (TS01, RT-PCR) PMID:25896510
- Atf1: (TS01, immunohistochemistry) PMID:19776387; (TS01, RT-PCR) PMID:19776387
- Dvl1: (TS01, RT-PCR) PMID:17005174
- Psmc4: (TS01, immunohistochemistry) PMID:15237213; (TS01, RT-PCR) PMID:15237213
- Tgfb2: (TS01, immunohistochemistry) PMID:1577201
- Med13: (TS01, RT-PCR) PMID:29325037; (TS01, immunohistochemistry) PMID:29325037
- Rif1: (TS01, immunohistochemistry) PMID:15042697
- Nudt21: (TS01, RT-PCR) PMID:36563685; (TS01, immunohistochemistry) PMID:36563685
- Ttll4: (TS01, RT-PCR) PMID:29593216
- Fbl: (TS01, RT-PCR) PMID:31000741; (TS01, immunohistochemistry) PMID:11424213
- Pabpc1l (poly(A) binding protein, cytoplasmic 1-like): (TS01, immunohistochemistry) PMID:30302808
- Kcnh2: (TS01, immunohistochemistry) PMID:14668215
- Mapk3: (TS01, immunohistochemistry) PMID:23123966; (TS01, western) PMID:30111536
- Guca1a: (TS01, RT-PCR) PMID:36178098; (TS01, RT-PCR) PMID:31777931
- Obox3: (TS01, immunohistochemistry) PMID:37459895
- Mapk1: (TS01, immunohistochemistry) PMID:23123966; (TS01, western) PMID:30111536
- Map2k3 (mitogen-activated protein kinase kinase 3): (TS01, immunohistochemistry) PMID:17214902
- Slc16a3: (TS01, immunohistochemistry) PMID:18385447
- Platr4: (TS01, RT-PCR) PMID:36347239
- Gtf2ird1 (general transcription factor II I repeat domain-containing 1): (TS01, immunohistochemistry) PMID:12971990
- Xpo1: (TS01, immunohistochemistry) PMID:15237213; (TS01, RT-PCR) PMID:15237213
- Rab5a: (TS01, immunohistochemistry) PMID:29158485
- Dnmt3b: (TS01, immunohistochemistry) PMID:15634679; (TS01, immunohistochemistry) PMID:29027601
- Zfp42: (TS01, RT-PCR) PMID:22897771; (TS01, immunohistochemistry) PMID:22897771
- Pabpn1l: (TS01, RT-PCR) PMID:38057116
- Rbm38: (TS01, RT-PCR) PMID:31777931
- Nucleolin: (TS01, immunohistochemistry) PMID:2100262
- Meg3: (TS01, RNA in situ) PMID:9626496
- Bmp6 (bone morphogenetic protein 6): (TS01, RNA in situ) PMID:2481605
- Eomes: (TS01, immunohistochemistry) PMID:15880683
- Ccm2: (TS01, immunohistochemistry) PMID:17214902
- Agbl1: (TS01, RT-PCR) PMID:29593216
- Mapk8ip1 (mitogen-activated protein kinase 8 interacting protein 1): (TS01, immunohistochemistry) PMID:11390367
- Mfn2: (TS01, immunohistochemistry) PMID:16083859
- Smc3: (TS01, immunohistochemistry) PMID:40804526
- Nlk: (TS01, immunohistochemistry) PMID:18351675
- Tgfbr1: (TS01, RT-PCR) PMID:11675471; (TS01, immunohistochemistry) PMID:11675471
- Pcsk1: (TS01, immunohistochemistry) PMID:16163737
- Hnrnpa1: (TS01, immunohistochemistry) PMID:14654002
- Nelfcd: (TS01, immunohistochemistry) PMID:36577375
- Fzd5: (TS01, immunohistochemistry) PMID:18351675
- Foxo3: (TS01, immunohistochemistry) PMID:25929834
- L3mbtl1: (TS01, immunohistochemistry) PMID:27081692
- Mir203: (TS01, RT-PCR) PMID:41811946
- Padi2: (TS01, immunohistochemistry) PMID:27929094
- Cops8: (TS01, immunohistochemistry) PMID:15237213
- Ttll9: (TS01, RT-PCR) PMID:29593216
- Spag1: (TS01, immunohistochemistry) PMID:27053660
- Bcas2 (BCAS2 pre-mRNA processing factor): (TS01, immunohistochemistry) PMID:26428007
- Eeig1: (TS01, RT-PCR) PMID:16880268
- Ppia: (TS01, RT-PCR) PMID:28663368
- Camk2g: (TS01, RT-PCR) PMID:19776387
